# hyperosmotic stress resistance: decreased (potassium chloride)

Organism: Saccharomyces cerevisiae S288C
Source: Saccharomyces Genome Database phenotype annotations

Genes whose perturbation gives this phenotype (11):
- FZO1 (mitofusin): null, classical genetics PMID:19720830
- BMH2 (14-3-3 family protein BMH2): overexpression, classical genetics, galactose (2%) PMID:33335117
- SNF1 (AMP-activated serine/threonine-protein kinase catalytic subunit SNF1): null, classical genetics PMID:19720830
- BMH1 (14-3-3 family protein BMH1): overexpression, classical genetics, galactose (2%) PMID:33335117
- YPK1 (serine/threonine protein kinase YPK1): null, systematic mutation set PMID:17568771
- CYC8 (transcription regulator CYC8): null, classical genetics, YPD PMID:31009461
- GUP1 (O-acyltransferase): null, classical genetics PMID:17042752; null, classical genetics, moderate sensitivity relative to wt PMID:33355361
- MRS6 (GTPase-activating protein MRS6): overexpression, classical genetics, galactose (2%) PMID:33335117
- HOG1 (mitogen-activated protein kinase HOG1): null, classical genetics PMID:7523111; reduction of function, classical genetics PMID:7523111; null, systematic mutation set PMID:17568771; 1 more
- PIL1 (lipid-binding protein PIL1): null, classical genetics, moderate sensitivity relative to wt PMID:33355361
- SCH9 (serine/threonine protein kinase SCH9): null, systematic mutation set PMID:17568771; null, classical genetics PMID:18759743

Parent terms: is a hyperosmotic stress resistance: decreased
